response to glucagon (GO:0033762)
Rattus norvegicus, miEAA, GO Annotations indirect mature

microRNAs (4):
- rno-miR-19b-3p
- rno-miR-181a-5p
- rno-miR-103-3p
- rno-miR-107-3p
